Organism: Homo sapiens
Source: SynGO expert annotations, shown on human orthologs

Genes annotated directly (15):
- AMOT (angiomotin): (Cultured neurons, Over-expression, Antibody, RNAi / shRNA, Confocal, Fluorescence recovery after photobleaching) PMID 29317530
- MARCKS (myristoylated alanine rich protein kinase C substrate): (Cultured neurons, RNAi / shRNA, Over-expression, Confocal) PMID 16202710
- KALRN (kalirin RhoGEF kinase): (Cultured neurons, RNAi / shRNA, Over-expression, Confocal, Whole-cell patch clamp) PMID 18031682
- BAIAP2 (BAR/IMD domain containing adaptor protein 2): (Intact tissue, Cultured neurons, RNAi / shRNA, Over-expression, Microscopy) PMID 15673667
- CTTNBP2 (cortactin binding protein 2): (Cultured neurons, RNAi / shRNA, Over-expression, Confocal, Fluorescence recovery after photobleaching, Whole-cell patch clamp, IP + WB/MSMS) PMID 22262902
- TIAM1 (TIAM Rac1 associated GEF 1): (Cultured neurons, RNAi / shRNA, Confocal) PMID 15721239
- LIMK1 (LIM domain kinase 1): (Cultured neurons, RNAi / shRNA, Confocal) PMID 25884247
- RHOA (ras homolog family member A): (Intact tissue, Over-expression, Two-photon microscopy) PMID 21423166
- ITSN1 (intersectin 1): (Cultured neurons, RNAi / shRNA, Confocal) PMID 19258322
- PRMT8 (protein arginine methyltransferase 8): (Cultured neurons, Intact tissue, Genetic transformation, Antibody, RNAi / shRNA, Confocal, Fluorescence recovery after photobleaching, Western blot, IP + WB/MSMS) PMID 32521269
- CAP2: (Cultured neurons, RNAi / shRNA, Confocal, Microscopy) PMID 33094279
- CYFIP1 (cytoplasmic FMR1 interacting protein 1): (Cultured neurons, Genetic transformation, Confocal) PMID 24050404
- PTK2 (protein tyrosine kinase 2): (Cultured neurons, Genetic transformation, Over-expression, Confocal) PMID 19553453
- MYH10 (myosin heavy chain 10): (Intact tissue, RNAi / shRNA, Confocal, Field recordings) PMID 20797537
- DIP2A (DIP2 acetate--CoA ligase A): (Cultured neurons, Intact tissue, Antibody, Genetic transformation, Microscopy, Western blot, Biochemical fractionation, Whole-cell patch clamp) PMID 31600191

Synaptic term: regulation of modification of postsynaptic actin cytoskeleton
Identifier: GO:1905274
Parent terms: under modification of postsynaptic actin cytoskeleton
